microRNA set: ZFP64
Species: Homo sapiens
Database: miEAA, miRTarBase mature

microRNAs (16):
- hsa-miR-138-1-3p
- hsa-miR-196a-5p
- hsa-miR-320a-3p
- hsa-miR-361-3p
- hsa-miR-3614-5p
- hsa-miR-3679-3p
- hsa-miR-421
- hsa-miR-4286
- hsa-miR-4433a-3p
- hsa-miR-4768-3p
- hsa-miR-483-3p
- hsa-miR-505-3p
- hsa-miR-513c-5p
- hsa-miR-514b-5p
- hsa-miR-6500-3p
- hsa-miR-7159-5p
